Organism: Sus scrofa
Source: Gene Ontology annotations
Aspect: biological process
Evidence codes: IEA electronic annotation; ISS sequence or structural similarity

Genes annotated directly (1):
- ATM (ATM serine/threonine kinase): involved in, IEA; ISS

Genes annotated directly: involved in, IEA (7):
- EXOSC4 (exosome component 4)
- LSM1 (LSM1 homolog, mRNA degradation associated)
- DCP2 (decapping mRNA 2)
- MTPAP (mitochondrial poly(A) polymerase)
- UPF1 (UPF1 RNA helicase and ATPase)
- TENT2 (terminal nucleotidyltransferase 2)
- XRN1 (5'-3' exoribonuclease 1)

Further genes annotated to more specific terms (1):
SSB

GO term: histone mRNA catabolic process
The chemical reactions and pathways resulting in the breakdown of histone messenger RNA (mRNA).
Identifier: GO:0071044
Parent terms: is a nuclear-transcribed mRNA catabolic process; is a histone mRNA metabolic process
Child terms with annotated genes: nuclear histone mRNA catabolic process (1)
